Organism: Homo sapiens
Source: Probes & Drugs

Targets (4):
- MAPT (microtubule associated protein tau): biochemical pActivity 5.2
- TP53 (tumor protein p53): biochemical pActivity 4.9
- TGR: biochemical pActivity 5.95
- POLB (DNA polymerase beta): biochemical pActivity 4.45

Compound: PD226188
